PMC10363146-41598 2023 38681 MOESM1 ESM.pdf-471-SGK1 SGK1
Homo sapiens, Enrichr library Rummagene kinases

Study: PMC10363146
Set type: gene sets mined from supplementary tables of open-access papers
Resource: https://rummagene.com/

Genes (26):
- ADAMTS1 (ADAM metallopeptidase with thrombospondin type 1 motif 1)
- AKAP12 (A-kinase anchoring protein 12)
- BATF3 (basic leucine zipper ATF-like transcription factor 3)
- BCL3 (BCL3 transcription coactivator)
- CCL2 (C-C motif chemokine ligand 2)
- CLCF1 (cardiotrophin like cytokine factor 1)
- DUSP14 (dual specificity phosphatase 14)
- DUSP16 (dual specificity phosphatase 16)
- GJA1 (gap junction protein alpha 1)
- INHBB (inhibin subunit beta B)
- KLF6 (KLF transcription factor 6)
- KRT8 (keratin 8)
- MAL2 (mal, T cell differentiation protein 2)
- MAP7D1 (MAP7 domain containing 1)
- NOCT (nocturnin)
- NPPB (natriuretic peptide B)
- PLB1 (phospholipase B1)
- RELA (RELA proto-oncogene, NF-kB subunit)
- RNF19B (ring finger protein 19B)
- SELE (selectin E)
- SHC1 (SHC adaptor protein 1)
- TAP1 (transporter 1, ATP binding cassette subfamily B member)
- TNFRSF10A (TNF receptor superfamily member 10a)
- TNFRSF10B (TNF receptor superfamily member 10b)
- TNFRSF10C (TNF receptor superfamily member 10c)
- TNFRSF10D (TNF receptor superfamily member 10d)
